ZPR1
Homo sapiens, miEAA, miRTarBase mature

microRNAs (6):
- hsa-miR-302c-5p
- hsa-miR-4436b-5p
- hsa-miR-4719
- hsa-miR-3692-3p
- hsa-miR-6509-3p
- hsa-miR-4705
